Organism: Homo sapiens
Source: Enrichr library Rummagene transcription factors
Set type: gene sets mined from supplementary tables of open-access papers
Resource: https://rummagene.com/

Genes (30):
- ANKK1 (ankyrin repeat and kinase domain containing 1)
- ANKFY1 (ankyrin repeat and FYVE domain containing 1)
- ANKRD13B (ankyrin repeat domain 13B)
- ANKLE1 (ankyrin repeat and LEM domain containing 1)
- ANKRD16 (ankyrin repeat domain 16)
- ANKHD1 (ankyrin repeat and KH domain containing 1)
- ANKAR (ankyrin and armadillo repeat containing)
- ANKRD11 (ankyrin repeat domain 11)
- ANKRD13D (ankyrin repeat domain 13D)
- ANKRA2 (ankyrin repeat family A member 2)
- ANK1 (ankyrin 1)
- ANKRD17 (ankyrin repeat domain 17)
- ANKRD10 (ankyrin repeat domain 10)
- ANKLE2 (ankyrin repeat and LEM domain containing 2)
- ANKHD1-EIF4EBP3 (ANKHD1-EIF4EBP3 readthrough)
- ANKRD2 (ankyrin repeat domain 2)
- ANK3 (ankyrin 3)
- ANKRD13C (ankyrin repeat domain 13C)
- ANK2 (ankyrin 2)
- ANKH (ANKH inorganic pyrophosphate transport regulator)
- ANKRD13A (ankyrin repeat domain 13A)
- ANKMY2 (ankyrin repeat and MYND domain containing 2)
- ANKDD1B (ankyrin repeat and death domain containing 1B)
- ANKRD1 (ankyrin repeat domain 1)
- ANKMY1 (ankyrin repeat and MYND domain containing 1)
- ANKRD12 (ankyrin repeat domain 12)
- ANKFN1 (ankyrin repeat and fibronectin type III domain containing 1)
- ANKDD1A (ankyrin repeat and death domain containing 1A)
- ANKIB1 (ankyrin repeat and IBR domain containing 1)
- ANKEF1 (ankyrin repeat and EF-hand domain containing 1)

Gene set: PMC10247733-41408 2023 863 MOESM2 ESM.pdf-17-ANHX ANHX
Study: PMC10247733
